Organism: Homo sapiens
Source: Enrichr library BioPlex 2017
Set type: proteins that physically interact with the named protein or belong to its complex
Resource: http://bioplex.hms.harvard.edu/

Genes (20):
- CD19 (CD19 molecule)
- DOK2 (docking protein 2)
- HNRNPLL (heterogeneous nuclear ribonucleoprotein L like)
- KCTD10 (potassium channel tetramerization domain containing 10)
- KIF9 (kinesin family member 9)
- KIFC1 (kinesin family member C1)
- LANCL2 (LanC like glutathione S-transferase 2)
- MCM3 (minichromosome maintenance complex component 3)
- MOS (MOS proto-oncogene, serine/threonine kinase)
- NTHL1 (nth like DNA glycosylase 1)
- PALS2 (protein associated with LIN7 2, MAGUK p55 family member)
- PKP2 (plakophilin 2)
- RFX3 (regulatory factor X3)
- RNF25 (ring finger protein 25)
- RPUSD3 (RNA pseudouridine synthase D3)
- SCAF8 (SR-related CTD associated factor 8)
- TRIM49 (tripartite motif containing 49)
- UBB (ubiquitin B)
- ZC3HC1 (zinc finger C3HC-type containing 1)
- ZNF644 (zinc finger protein 644)

Set: FAM188A
